# negative regulation of heat generation (GO:0031651)

Organism: Mus musculus
Source: miEAA, GO Annotations indirect mature

microRNAs (21):
- mmu-let-7b-5p
- mmu-miR-130a-3p
- mmu-miR-130b-3p
- mmu-miR-132-3p
- mmu-miR-136-5p
- mmu-miR-148a-3p
- mmu-miR-148b-3p
- mmu-miR-152-3p
- mmu-miR-181a-5p
- mmu-miR-212-3p
- mmu-miR-223-3p
- mmu-miR-301a-3p
- mmu-miR-301b-3p
- mmu-miR-340-5p
- mmu-miR-34b-5p
- mmu-miR-362-5p
- mmu-miR-425-5p
- mmu-miR-669a-3-3p
- mmu-miR-669a-3p
- mmu-miR-669o-3p
- mmu-miR-721
